# ZNF594 (zinc finger protein 594)

Organism: Homo sapiens
Source: ChEA3 tissue library, endocrine glands
Content: genes co-expressed with the factor in samples of this tissue

Co-expressed genes (300):
ZNF682, ANKRD36B, KMT2C, CENPC, B4GALNT2, NMNAT1P1, SETX, CCDC169, PCM1, ZNF471, CHD6, KANSL1, ERVW-1, CHRM5, TOGARAM1, ATP9B, TSGA10, SPTLC3, SYNE2, GOLGB1, ZNF354B, DNAH6, ZNF782, BCAS3, TP53BP1,
PCLO, ALMS1, GTF2IRD2B, REL, ZSCAN30, CRYBG3, CEP128, TRDMT1, PCDHGB8P, HECTD4, RUFY3, SCAF8, RABGAP1, ZNF91, RP11-317B17.4, RP11-974F13.5, RP11-1023L17.2, DMTF1, ZC3H11D, ITSN2, KIAA0825, CTD-2553L13.7, CLASP1, ASB9P1, UTRN,
DNM1P47, DNAH7, MDN1, N4BP2, HTR1DP1, RASEF, RAPGEF2, BAZ2B, RP1-3E10.2, MAGI3, ZNF717, ZNF772, RP3-388M5.8, ZNF148, LRIG3, RP11-106E7.1, NOPCHAP1, CCDC122, SMG1P3, KIAA1328, WDR7, RP11-124L9.2, ARID1B, ACOT11, SLC2A3P2,
EFCAB6, HERC1, CUBN, NDUFB4P6, TNRC6C, KDM4C, RALGAPA2, SLC68A2P, ZNF736, FBXO34, UBE3A, HIPK1, TRMT9B, BCL2, RPAP2, TRIP11, FRK, ASTN2, RSBN1L, LCLAT1, SHC4, ASH1L, RP11-73E6.2, ZNF814, RP11-98J23.1,
RABGAP1L, SSR1P1, ZNF350, BIRC6, CFAP69, RP11-848G14.5, RP1-76C18.1, RP11-369K16.1, FNTA, MTR, BPTF, ADGB, DICER1, ALDH7A1P1, CTD-2007H13.1, SMG1P1, LRP2, SLFN12L, KIAA1671, GOLGA4, SHPRH, AP000769.1, AMZ2P2, RYR2, PCDHA4,
FSIP2, USP54, GPRASP3P1, KMT2A, KLHL14, GAPDHP39, CAPN7, CPLANE1, RP11-320P11.1, ZNF721, ZNF546, ZNF132, SPATA6L, ATXN3, PPP6R3, AF131215.1, REV1, TRRAP, SPG11, DMXL1, GPRASP1, RPL17P17, ZNF224, MYO9A, ELMO1,
DGKI, ALPK1, EFHC1, TRMT44, CDON, BMP2KL, PLCG2, TET2, UBN2, AHCYL2, NDUFA3P2, MTRFR, MCM9, NR3C2, NRSN1, TUT4, HTN1, RP11-528A10.2, ODF2L, PATJ, BDP1, SMG1, AC124312.1, RIMBP3, DOP1A,
KAT6B, AC104058.1, ATG2B, VPS13D, SORL1, PRSS37, TNRC6B, ANKAR, CCDC7, ATF7IP, RP11-73M18.11, N4BP2L2, RP11-95J11.1, TIGD1, OXNAD1, ZNF14, PRTG, SMAD2, PGBD2, ZNF770, BBS9, NTRK2, AC008072.1, ERCC6, FER,
SON, SMG1P5, CYP51A1P3, ZNF644, KMT2E, CCDC90B, SACK1A, CLN5, SACK1F, PRELID1P3, SPATA31G1, ADAMTSL3, RP11-164H5.1, KLF17P1, ZFP62, CYP3A5, FAM228B, NBEAL1, KDM6A, OTUD4P1, INTU, STK33, TNKS, RP11-775J23.2, NSD1,
APPBP2, ZNF407, IQCF3, TEX47, ZRANB3, RP11-476C8.2, KPNA5, HECTD1, MYO5C, H2BC12, ZNF84, SETD2, RANBP2, DDHD1, ZNF859P, FRAS1, AKR1B15, SULT1C2, WDR72, SCUBE3, ITPR1, GCNT1P1, SPRING1, PFKFB2, ZNF37A,
RP11-220I1.4, FAT4, NEBL, NCOA2, ATP8A2P2, SIK3, DDX10P1, PRKCQ, RP11-437B10.1, MAGI1, CREBBP, MTHFD1P1, PHC3, APOL4, MDM4, MON2, NIPBL, FBXO15, AKAP9, AC026348.1, FAM241A, USP17L2, RP11-114N19.5, RBM33, RP11-482L11.1,
ATXN1, MIPOL1, PHIP, FCRL5, CIAPIN1P, RP11-1264N5.1, ZNF789, MCTP2, ERC1, ZNF483, ZNF808, DNAI4, WDR27, IGSF9B, HYDIN, TRIM2, WDR70, DENND4C, ZNF460, DYRK1A, MKRN5P, TSHR, RP11-822E23.6, RALGAPA1, MACF1
